Organism: Homo sapiens
Source: Enrichr library Rummagene signatures
Set type: gene sets mined from supplementary tables of open-access papers
Resource: https://rummagene.com/

Labelled up (287):
A1BG, ABLIM1, ACAN, ACKR3, ACTC1, ADAM33, ADAMTS2, ADAMTS5, ADD2, ADM, ALDOC, ANG, ANGPTL2, ANK2, ARHGDIA, ASPN, AXIN2, B4GALT1, BGN, BMP6, BMPER, C1QTNF3, CBLN3, CCN2, CCN5,
CDC42EP5, CDH10, CDH6, CDON, CEACAM1, CEACAM21, CEACAM3, CEACAM4, CEACAM5, CEACAM6, CEACAM7, CERT1, CES1, CES1P1, CFD, CKB, CLEC3B, COL10A1, COL12A1, COL15A1, COL4A2, COL4A4, COL8A2, COMP, CPE,
CPM, CPXM2, CREG1, CRIP2, CRISPLD2, CST3, CST6, CSTA, CTSA, CTSD, CTSF, CTSH, CTSO, CTSZ, CXCL12, CXCL14, CXXC5, CYS1, DAB2, DCN, DDR1, DIXDC1, DKK1, DKK3, DPP7,
DPT, ECM1, ECM2, EDN1, EEF1A1, EEF1A1P5, EFEMP1, EFEMP2, EFNB3, ELN, EMCN, EN1, ENO2, ENPP2, EPB41L3, F3, F8, FAM20C, FBLN1, FBLN2, FBLN5, FGF13, FGF2, FGF7, FGF9,
FGFR2, FGFR3, FGL2, FHL1, FLOT1, FMOD, FNBP1, FNDC1, FRAS1, FRMD3, GBA1, GHR, GPC1, GPC4, GREM2, GRN, GRP, H2AC25, H2AC4, H2AC8, H2BC5, HAPLN1, HAPLN3, HIP1, HIP1R,
HMCN1, HTRA1, IGF1, IGFBP2, IGFBP3, IGFBP5, IGFBP6, IGFBPL1, IL11RA, IL18, IL1R1, IL20RB, IL21R, IL6R, IL7, IL7R, INHBB, ITGA11, ITGA6, ITGA8, ITGA9, ITGB2, ITGB8, ITGBL1, JMY,
KIT, KITLG, LAMA2, LAMA4, LAMB2, LAYN, LDB3, LEP, LIMS2, LMCD1, LMO7, LUM, LY96, MAP1LC3A, MAP1LC3B, MAP1LC3B2, MAP2K2, MASP1, MFAP3L, MFAP4, MFAP5, MFGE8, MGP, MICOS10-NBL1, MMP1,
MMP12, MMP3, MUC1, MXRA7, MXRA8, MYH2, MYL9, MYLIP, MYLK, MYO1D, NBL1, NFASC, NLGN1, NOG, NRG1, NRN1, NUCB1, NUPR1, OLFM1, OSBPL5, P4HB, PAM, PARVA, PARVB, PCDH18,
PCDHB10, PCDHB16, PCDHB2, PCDHB9, PCOLCE2, PDGFD, PGF, PINK1, PODN, PODXL, POSTN, PPFIBP2, PRELP, PROS1, PSAP, PSG1, PSG3, PSG4, PSG6, PSG7, PSG8, PSG9, PTGDS, PTGER3, PTGFR,
PTGIR, PTGIS, PTHLH, PTK7, RARRES2, RCAN1, RCAN2, RCAN3, RELN, RSPO3, SACK1H, SCARF2, SDC2, SDC3, SECTM1, SEMA6D, SEPTIN8, SERPING1, SFRP1, SFRP2, SGCD, SGCG, SHROOM3, SLC7A11, SLIT3,
SNTA1, SNTB1, SORBS1, SORBS2, SOST, SPAG4, STC1, STC2, STOM, SULF1, SULF2, SVEP1, SWAP70, SYNE1, SYNPO, SYNPO2, TGFA, TGFB1, THBS1, TIMP3, TLE2, TNC, TNFSF4, TNFSF9, TNNC1,
TNS1, TNXA, TNXB, TPM1, TRIB2, TSHZ2, TSPAN18, TSPAN2, TSPAN4, VIT, VWA5A, WFDC1

Gene set: PMC7072412-cells-09-00368.nxml--UP In MSCs
Study: PMC7072412
